Gene set: Enterovirus C capsid protein VP1
Species: Homo sapiens
Database: Enrichr library Virus-Host PPI P-HIPSTer 2020
Set type: human proteins that interact, or are predicted to interact, with a virus or viral protein
Resource: http://phipster.org/

Genes (21):
- BAG3 (BAG cochaperone 3)
- CD4 (CD4 molecule)
- CD8A (CD8 subunit alpha)
- EP300 (EP300 lysine acetyltransferase)
- FN1 (fibronectin 1)
- GRB2 (growth factor receptor bound protein 2)
- ICAM1 (intercellular adhesion molecule 1)
- LILRB1 (leukocyte immunoglobulin like receptor B1)
- NPM1 (nucleophosmin 1)
- PVR (PVR cell adhesion molecule)
- SFN (stratifin)
- SRC (SRC proto-oncogene, non-receptor tyrosine kinase)
- STAT1 (signal transducer and activator of transcription 1)
- STAT3 (signal transducer and activator of transcription 3)
- VCAM1 (vascular cell adhesion molecule 1)
- YWHAB (tyrosine 3-monooxygenase/tryptophan 5-monooxygenase activation protein beta)
- YWHAE (tyrosine 3-monooxygenase/tryptophan 5-monooxygenase activation protein epsilon)
- YWHAG (tyrosine 3-monooxygenase/tryptophan 5-monooxygenase activation protein gamma)
- YWHAH (tyrosine 3-monooxygenase/tryptophan 5-monooxygenase activation protein eta)
- YWHAQ (tyrosine 3-monooxygenase/tryptophan 5-monooxygenase activation protein theta)
- YWHAZ (tyrosine 3-monooxygenase/tryptophan 5-monooxygenase activation protein zeta)
